Toll-like receptor 2 binding
Gallus gallus, Gene Ontology annotations

Binding to a Toll-like 2 protein, a pattern recognition receptor that binds microbial pattern motifs to initiate an innate immune response.

Identifier: GO:0035663
Synonyms: TLR2 binding
Parent terms: is a Toll-like receptor binding
Aspect: molecular function
Evidence codes: IBA biological aspect of ancestor; IEA electronic annotation

Genes annotated directly (3):
- TIRAP (TIR domain containing adaptor protein): enables, IBA; IEA
- TLR16 (toll like receptor 16): enables, IBA
- TLR17 (toll like receptor 17): enables, IBA
